GO term: vacuolar membrane
Species: Sus scrofa
Database: Gene Ontology annotations
Description: The lipid bilayer surrounding the vacuole and separating its contents from the cytoplasm of the cell.
Identifier: GO:0005774
Parent terms: is a bounding membrane of organelle; part of vacuole
Child terms with annotated genes: autophagosome membrane (37); vacuolar proton-transporting V-type ATPase complex (26); PAS complex (3); Ragulator complex (7); lytic vacuole membrane (234)
Aspect: cellular component
Evidence codes: IBA biological aspect of ancestor; IEA electronic annotation

Genes annotated directly: is active in, IBA (9):
- ABCB6 (ATP binding cassette subfamily B member 6)
- SLC36A2 (solute carrier family 36 member 2)
- NPRL2 (NPR2 like, GATOR1 complex subunit)
- WDR59 (WD repeat domain 59)
- SLC36A3 (solute carrier family 36 member 3)
- SLC36A1 (solute carrier family 36 member 1)
- A0A8W4FLU3
- WDR24 (WD repeat domain 24)
- SLC36A4 (solute carrier family 36 member 4)

Genes annotated directly: located in, IEA (8):
ABCC13, ATP6V0C, MTMR2, SBF2, SLC22A17, TMEM138, VMP1, VPS4A

Further genes annotated to more specific terms (275):
SAR1B, A0A5G2QGM6, OSBPL10, LAMTOR1, SPPL2A, WDFY3, PPT1, LAMTOR3, TMEM165, MARCHF2, TMEM106B, CHMP6, A0ACM8RBK2, ATP6V1G1, ATP6V1E2, OSBPL11, ATP6V0A1, LAMTOR2, SLC26A11, SLC31A2, ATRAID, SEC13, ABCA5, SLC15A4, MLST8,
TBC1D7, ATP1A1, ITM2C, MROH1, LRRC8A, SPNS1, TRIM23, PIKFYVE, MARCHF1, MYO7A, STXBP2, ATP6V1C2, ULK1, ATP6V0A2, RRAGD, FNIP2, A0A286ZZS9, RNF167, ATG4B, CD1B, BORCS7, CD68, VPS16, TFE3, LAMP5,
TMEM9B, CD63, AZU1, CALCOCO2, SAR1A, A0A287A846, UVRAG, ABCB9, ABCA2, FLCN, TRPM2, LAMTOR4, CD1D, SLC30A2, ABHD6, SPAG9, CHMP2A, RPTOR, NPC1, VMA12, PLEKHM1, LAPTM5, ATP6AP2, MAP1LC3C, MITF,
SLC12A9, LOC100521743, TMEM9, RHEB, SCARB2, CTSD, MFSD12, NKG7, VAMP8, SLC38A7, RRAGC, ATP6V1F, SLC2A6, TECPR1, TPCN2, SLC15A3, HGSNAT, YKT6, TCIRG1, RAB2B, GABARAPL2, SLC17A5, OCA2, KICS2, SLA-DMA,
ATP10B, ELAPOR1, ATP13A2, GPR137C, CLCN3, CLCN7, ATP6V1C1, ATP6V1A, SLC35F6, VMA22, KCNK6, TEX264, ATP6V0D2, SESN2, CHMP5, ARL8A, LAMP3, PIP4P1, RAB12, SLC38A9, F1SG22, SLA-DMB, CTNS, RUBCNL, ATP6V1G2,
TMEM63B, TMEM63C, SLC30A3, RAB44, LAMP2, SLC49A4, LOC100154844, BORCS5, TMEM59, VPS33B, GBA1, VPS11, MTOR, WIPI2, RAB7A, TM9SF1, HLA-DOB, CLCN6, SLC45A1, NEU1, GPR155, MARCHF8, GPR137, P15980, TM4SF5,
CYB561A3, MFSD1, ARF1, SLC11A1, UBA1, SLC48A1, A0A5G2Q9Z5, RRAGA, CHMP1A, MEAK7, ARF6, TMEM44, TFEB, ITFG2, RNF152, SPAAR, RAB39B, TMEM150B, FNIP1, TPCN1, PLEKHM2, ATXN3, A0A4X1VC33, SH3GLB1, MCOLN3,
A0A5G2QYT7, PSEN2, GAA, MAPKAP1, SYT7, ANXA6, TSC2, LAMP1, NEU3, SZT2, TMEM63A, LAPTM4B, OSBPL9, ATP6V1B2, CEP192, ATP6V0A4, SLA-DQB1, VAMP7, BORCS8, ENTPD4, TMEM175, LMBRD1, BRI3, PIP4P2, HSPA8,
ACP2, ABCD4, SLC11A2, SNAP29, TLR7, CLN5, SPPL2B, CLCN5, LRRC8E, P15981, MCOLN1, LAPTM4A, MPEG1, B2M, TAB2, SIDT2, VTI1B, CHMP4A, GLMP, VPS41, GPR137B, A0A4X1TX98, VAC14, DEPDC5, SPPL2C,
RNF13, RILP, ATP6V1G3, ATP6V1H, ARF5, STX17, SORT1, CHMP2B, ATP6V0E1, ARL8B, TMEM192, TSC1, ATG16L1, RRAGB, TMEM45B, SLC39A8, ATG9A, SLC17A9, JMY, STING1, RAB30, ATP6V0D1, SLC39A14, AP5M1, WIPI1,
P15983, RNASEK, ABCD1, VPS13A, ATP6V0E2, VPS18, P2RX4, I3LAC4, RAB39A, M6PR, SLC66A1, DEPTOR, CDIP1, TM6SF1, TMEM79, LAMTOR5, CLN3, TASL, SLC37A3, OSTM1, TSPAN1, UBXN6, PLA2G4E, ATP1B1, VOPP1
